microRNA set: immune system process
Species: Mus musculus
Database: miEAA, miRPathDB GO Biological process mature

microRNAs (12):
mmu-miR-673-3p, mmu-miR-133b-3p, mmu-miR-151-5p, mmu-miR-27a-5p, mmu-miR-369-5p, mmu-miR-135a-5p, mmu-miR-135b-5p, mmu-miR-3077-3p, mmu-miR-1968-5p, mmu-miR-1843a-3p, mmu-miR-1948-3p, mmu-miR-486b-5p
